Organism: Drosophila melanogaster
Source: FlyBase phenotype annotations (phenotypic class, or the anatomical structure affected)

Genes whose perturbation gives this phenotype (3):
- LanA (Laminin A): LanA<9-32> PMID:9409675
- mys (myospheroid): mys<11> PMID:9409675
- scb (scab): scb<X6> PMID:9409675; scb<2> PMID:9409675; scb<X5> PMID:9409675

Phenotype: adult dorsal superficial tracheal branch
Dorsal branch of the superficial trachea in the adult abdomen. There is generally one dorsal superficial trachea in each spiracle-bearing segment.
Identifier: FBbt:00003083
Parent terms: is a adult abdominal superficial tracheal branch
